Cell type: Natural killer (NK) cells, Kidney
Species: Rattus norvegicus
Database: singleCellBase
Papers: Single-Cell RNA Sequencing Identifies Candidate Renal Resident Macrophage Gene Expression Signatures across Species
Tissue: Kidney

Markers, PMID 30948627 (1):
Nkg7
